cyclin A2-CDK2 complex
Homo sapiens, miEAA, miRPathDB GO Cellular component mature

microRNAs (1):
hsa-miR-29a-3p
